Organism: Homo sapiens
Source: Probes & Drugs

Targets (15):
- FFP: biochemical pActivity 4.25
- ALOX15 (arachidonate 15-lipoxygenase): biochemical pActivity 4.8
- CYP3A4 (cytochrome P450 family 3 subfamily A member 4): biochemical pActivity 5.5
- TSHR (thyroid stimulating hormone receptor): biochemical pActivity 4.4
- RORC (RAR related orphan receptor C): biochemical pActivity 4.45
- HSD17B10 (hydroxysteroid 17-beta dehydrogenase 10): biochemical pActivity 4.4
- CYP2C9 (cytochrome P450 family 2 subfamily C member 9): biochemical pActivity 4.9
- CYP1A2 (cytochrome P450 family 1 subfamily A member 2): biochemical pActivity 4.9
- ALDH1A1 (aldehyde dehydrogenase 1 family member A1): biochemical pActivity 4.55
- LEF: biochemical pActivity 4.8
- ESR2 (estrogen receptor 2): cellular pActivity 5.75
- TP53 (tumor protein p53): biochemical pActivity 4.5
- MAPT (microtubule associated protein tau): biochemical pActivity 4.7
- ESR1 (estrogen receptor 1): cellular pActivity 7.84
- KDM4E (lysine demethylase 4E): biochemical pActivity 4.45

Compound: Methylpiperidino pyrazole
